Organism: Schizosaccharomyces pombe
Source: PomBase single-locus phenotype annotations

Genes whose perturbation gives this phenotype (1):
- orb6 (serine/threonine protein kinase Orb6): orb6-25 (unknown, Not assayed or wild type, microscopy) PMID:29689193

Further genes annotated to more specific terms (2):
act1, bgs4

Phenotype: decreased cell wall thickness at cell tip during vegetative growth
A physical cellular phenotype observed in the vegetative growth phase of the life cycle in which the fungal-type cell wall is thinner than normal at one or both cell tips.
Identifier: FYPO:0006746
Synonyms: decreased cell wall thickness at cell end during vegetative growth; reduced cell wall thickness at cell tip during vegetative growth; thin cell wall at cell tip during vegetative growth
Parent terms: is a decreased cell wall thickness during vegetative growth
Child terms with annotated genes: decreased cell wall thickness at old end during vegetative growth (2)
